microRNA set: fucosylation (GO:0036065)
Species: Homo sapiens
Database: miEAA, GO Annotations indirect mature

microRNAs (284):
hsa-miR-98-5p, hsa-miR-138-5p, hsa-let-7c-5p, hsa-miR-6736-3p, hsa-miR-23c, hsa-miR-6839-5p, hsa-miR-576-3p, hsa-miR-1288-5p, hsa-miR-505-3p, hsa-miR-7855-5p, hsa-miR-132-3p, hsa-miR-570-3p, hsa-miR-15b-5p, hsa-miR-548ah-5p, hsa-miR-504-5p, hsa-miR-6878-3p, hsa-miR-3609, hsa-miR-10a-5p, hsa-miR-6514-5p, hsa-miR-6516-5p, hsa-miR-4458, hsa-miR-4673, hsa-miR-7977, hsa-miR-654-5p, hsa-miR-6893-5p,
hsa-miR-6890-3p, hsa-miR-612, hsa-miR-3620-3p, hsa-miR-129-5p, hsa-miR-23a-3p, hsa-let-7a-5p, hsa-miR-7156-3p, hsa-miR-4729, hsa-miR-519e-5p, hsa-miR-3167, hsa-miR-5586-5p, hsa-miR-372-5p, hsa-miR-543, hsa-miR-5589-3p, hsa-miR-519d-3p, hsa-miR-92b-3p, hsa-miR-1234-3p, hsa-let-7b-5p, hsa-miR-769-3p, hsa-miR-6879-3p, hsa-miR-8079, hsa-let-7d-5p, hsa-miR-4654, hsa-miR-887-5p, hsa-miR-122b-3p,
hsa-miR-4772-3p, hsa-miR-455-3p, hsa-miR-767-5p, hsa-miR-1304-3p, hsa-miR-3614-3p, hsa-miR-192-5p, hsa-miR-363-3p, hsa-miR-640, hsa-miR-4726-3p, hsa-miR-4430, hsa-miR-4753-3p, hsa-miR-4500, hsa-miR-4650-5p, hsa-miR-6807-5p, hsa-miR-6791-3p, hsa-miR-383-3p, hsa-miR-20b-5p, hsa-miR-93-5p, hsa-miR-10b-5p, hsa-miR-196a-3p, hsa-miR-5001-3p, hsa-miR-3929, hsa-miR-3138, hsa-miR-4635, hsa-miR-6836-3p,
hsa-miR-3666, hsa-miR-940, hsa-miR-500b-3p, hsa-miR-1245a, hsa-miR-136-5p, hsa-miR-18b-3p, hsa-miR-6860, hsa-miR-130a-3p, hsa-miR-378j, hsa-let-7e-5p, hsa-miR-3689c, hsa-miR-3134, hsa-miR-4793-3p, hsa-miR-5571-5p, hsa-miR-23b-3p, hsa-miR-7150, hsa-miR-939-3p, hsa-miR-199a-3p, hsa-miR-17-5p, hsa-miR-30c-2-3p, hsa-miR-493-5p, hsa-miR-92a-3p, hsa-miR-6778-3p, hsa-miR-4649-3p, hsa-miR-6720-5p,
hsa-miR-302c-5p, hsa-miR-1207-5p, hsa-miR-373-5p, hsa-miR-541-3p, hsa-miR-130b-5p, hsa-miR-664b-3p, hsa-miR-638, hsa-miR-5047, hsa-miR-500a-5p, hsa-miR-6089, hsa-miR-4645-5p, hsa-miR-4698, hsa-miR-4725-5p, hsa-miR-130b-3p, hsa-miR-454-3p, hsa-miR-548ad-3p, hsa-miR-6888-5p, hsa-miR-661, hsa-miR-30c-1-3p, hsa-miR-4421, hsa-miR-8069, hsa-miR-489-3p, hsa-miR-5087, hsa-miR-484, hsa-miR-4668-5p,
hsa-miR-3613-3p, hsa-miR-3135b, hsa-miR-552-5p, hsa-miR-6850-3p, hsa-miR-7160-5p, hsa-miR-3130-3p, hsa-miR-224-3p, hsa-miR-3652, hsa-miR-876-5p, hsa-miR-3977, hsa-miR-4757-5p, hsa-miR-3662, hsa-miR-331-3p, hsa-miR-4486, hsa-miR-3913-3p, hsa-miR-6788-5p, hsa-miR-450a-1-3p, hsa-miR-607, hsa-miR-3143, hsa-miR-498-5p, hsa-miR-4466, hsa-let-7f-5p, hsa-miR-142-5p, hsa-miR-504-3p, hsa-miR-8063,
hsa-miR-200a-3p, hsa-miR-6780a-5p, hsa-miR-338-3p, hsa-miR-30b-3p, hsa-miR-4470, hsa-miR-335-5p, hsa-miR-514a-5p, hsa-miR-3912-5p, hsa-miR-508-5p, hsa-miR-616-5p, hsa-miR-6787-3p, hsa-miR-1292-3p, hsa-miR-6808-5p, hsa-miR-5699-3p, hsa-miR-6721-5p, hsa-miR-1915-3p, hsa-miR-1827, hsa-miR-449b-3p, hsa-miR-122-5p, hsa-miR-6849-3p, hsa-miR-561-3p, hsa-miR-198, hsa-miR-6746-5p, hsa-miR-2115-5p, hsa-miR-106b-5p,
hsa-miR-1285-3p, hsa-miR-4530, hsa-miR-5681a, hsa-miR-186-3p, hsa-miR-32-5p, hsa-miR-339-5p, hsa-miR-106a-5p, hsa-miR-7107-5p, hsa-miR-6764-5p, hsa-miR-548at-5p, hsa-miR-6744-3p, hsa-miR-3922-3p, hsa-miR-4299, hsa-miR-1290, hsa-miR-4769-5p, hsa-miR-4714-3p, hsa-miR-301b-3p, hsa-miR-137-3p, hsa-miR-6771-5p, hsa-miR-548m, hsa-miR-122-3p, hsa-miR-4648, hsa-miR-488-3p, hsa-miR-130a-5p, hsa-miR-371a-5p,
hsa-miR-579-3p, hsa-miR-4713-3p, hsa-miR-1251-5p, hsa-miR-4252, hsa-miR-34a-5p, hsa-miR-4768-3p, hsa-miR-3121-3p, hsa-miR-5693, hsa-miR-3133, hsa-miR-3176, hsa-miR-1301-3p, hsa-miR-3689b-3p, hsa-miR-587, hsa-miR-5692a, hsa-miR-5590-3p, hsa-miR-367-3p, hsa-miR-5189-5p, hsa-miR-526b-3p, hsa-miR-20a-5p, hsa-miR-6729-5p, hsa-miR-21-3p, hsa-miR-183-5p, hsa-miR-6829-3p, hsa-miR-141-3p, hsa-miR-6134,
hsa-miR-1207-3p, hsa-miR-4722-5p, hsa-miR-3187-5p, hsa-miR-516a-3p, hsa-miR-8082, hsa-miR-1468-3p, hsa-miR-1273h-5p, hsa-miR-3913-5p, hsa-miR-186-5p, hsa-miR-4324, hsa-miR-4683, hsa-miR-301a-3p, hsa-miR-526b-5p, hsa-miR-215-5p, hsa-miR-10a-3p, hsa-miR-5684, hsa-miR-6779-5p, hsa-miR-4524a-3p, hsa-miR-8068, hsa-miR-7162-5p, hsa-miR-7703, hsa-miR-4503, hsa-miR-516b-3p, hsa-let-7i-5p, hsa-miR-4763-3p,
hsa-miR-4456, hsa-miR-665, hsa-miR-148a-5p, hsa-miR-675-5p, hsa-miR-5696, hsa-miR-25-3p, hsa-miR-4295, hsa-miR-450b-3p, hsa-miR-4796-3p, hsa-miR-6512-3p, hsa-let-7g-5p, hsa-miR-4736, hsa-miR-3124-3p, hsa-miR-6840-3p, hsa-miR-4478, hsa-miR-6730-5p, hsa-miR-3689a-3p, hsa-miR-4695-3p, hsa-miR-515-5p, hsa-miR-766-3p, hsa-miR-4691-3p, hsa-miR-3648, hsa-miR-6735-3p, hsa-miR-371b-5p, hsa-miR-1287-3p,
hsa-miR-4649-5p, hsa-miR-6885-3p, hsa-miR-1180-3p, hsa-miR-4534, hsa-miR-6513-5p, hsa-miR-3190-5p, hsa-miR-3122, hsa-miR-202-3p, hsa-miR-5584-3p
